Organism: Homo sapiens
Source: ChEA3 tissue library, breast
Content: genes co-expressed with the factor in samples of this tissue

Co-expressed genes (300):
ZNF439, ABRAXAS1, POLK, ZNF347, ZNF383, ZNF891, ZNF844, RP11-307A17.2, DMAC2L, CRLF3, ZNF549, ZNF154, AGO3, CRYBB2P1, HELB, PLA2G4C, LYRM7, RP11-111M22.2, SMIM8, DNAL1, MTO1, FBXO48, TNFAIP8, RPS6KA5, LRRC57,
ANKRD44, FAM221A, PPP5D1P, MCF2L2, CCDC30, NPHP1, CCDC180, ZNF791, CEP135, DRAXIN, ZFP82, RP11-551L14.4, ZNF440, HOOK3, C4BPB, SLC35E3, ZNF470, ZNF506, GALR1, C2orf92, ZNF562, DUSP19, CFLAR, TEX9, RP11-58E21.1,
ZNF605, CARD8, CFAP97D1, ZNF568, RP11-44F14.1, PIK3C3, DACT3, LRP2BP, LYRM4, DLEU1, TMEM236, C3orf62, MITD1, NQO2, MSANTD1, SLC25A16, TMEM67, CCDC38, ZNF321P, SEC14L6, IRAK1BP1, SNX29P2, MRE11, ACSBG1, RP11-568K15.1,
TTLL7, OLA1P3, ODF2L, TMEM116, ZNF345, SLC4A5, SDCCAG8, ZNF829, ALG9, DCDC1, ARL17B, ZNF665, PSPN, NIBAN3, KLRD1, INTU, TCEANC2, CYB5R4, CA5A, MTRFR, NSRP1, TAS2R4, NSUN6, OPRD1, ZNF264,
ZNF528, TVP23C, ZNF483, ZNF674, AP4S1, PRKY, SPATA6L, TAF8, FAM47E, DRC8, SLC71A3P, CYP3A5, LINC02210, LRRC34, CLHC1, ZKSCAN3, ZNF566, ZNF570, SCML4, ACBD7, CYB5R5, ANGEL2, RP11-308D16.2, C2orf81, PRDM5,
AP006285.1, AP006285.2, SLC7A14, ZNF826P, DNAI4, TSSC2, GANC, HINFP, SLFN12L, GTPBP10, ZNF556, SCLT1, TOGARAM2, AP1M1, FAAP24, WDR31, ST3GAL2, RP11-169L17.3, CHST12, ZNF793, ASB3, ARSK, ZNF225, SAG, SCAI,
SLC24A4, HAMP, NME6, AC016712.1, RNF125, NPAT, DNTTIP2, ZNF667, CCDC66, UNC80, ASPA, GTF2IP7, C2CD3, STPG1, ZNF221, EYS, CHST6, RP11-455G16.1, ATP6AP1L, SIGLEC8, DHODH, IGSF6, MORC4, KIR3DX1, SULT1B1,
ZNF445, MED17, CH17-472G23.2, WDPCP, C12orf76, RP11-2I17.1, ZNF850, ZNF8, ZBTB8B, SLC26A8, SMIM31, RAD51D, GTF2IRD2, TCF23, CATSPER2, PNLIPRP1, CCDC144CP, CASP10, SMAD2, NANOG, ZNF397, NKAP, NMNAT1, USP33, CACNB4,
CCDC144A, LAT2, PLEKHA5, QTMAN, TMEM212, SP100, ZNF662, ZNF471, FOXL2NB, APOBEC3D, ZNF419, MMS22L, SGTB, THAP6, XKR5, LRIG2, ZSCAN30, ORAI2, DNAJC24, TASL, MPLKIP, TRMT9B, APOBEC3G, SLC13A4, NMT2,
SLC36A2, RGR, PAPOLG, ACOT11, ZC3H12B, RP5-1198O20.5, CFAP69, LMNTD1, CTD-2554C21.2, CFAP221, RCSD1, PABIR3, DBT, MORN3, GPR82, TFPI, SENP7, RP11-10O17.1, CLNK, WTIP, ELMO1, PSMD10P2, HYKK, AC156455.2, ZNF280D,
YIPF4, POU5F2, CATSPERB, GSG1, UNC13C, CCDC125, NPFFR1, CLEC2D, TRIM69, GEMIN6, CCDC91, ZNF774, NOPCHAP1, PATE4, ZNF677, FRK, OR7E94P, FGF13, UQCRHL, RP11-209M4.1, SHPRH, NUDT6, HLA-DQA1, MEIOC, DEPDC4,
CTD-2192J16.17, RILPL2, MBD5, STK33, RP11-266L9.1, CRX, CRYZL1, ARHGAP15, ZNF713, GADL1, CYP20A1, ZFP14, PCDHA4, N4BP2L2, METTL21A, RP1-296G17.3, METTL8, ATXN3, CD160, RP11-74M13.4, LRCH3, ZNF765, RP11-809N15.3, RPAP2, RP11-153M7.3

Transcription factor: ZNF559 (zinc finger protein 559)
